Gene set: oligospermia
Species: Homo sapiens
Database: Harmonizome dataset DISEASES Text-mining Gene-Disease Association Evidence Scores
Set type: disease
Association: gene-disease associations from automated text-mining of biomedical literature
Measurement: association by text-mining

Genes (92):
DAZ2 DAZ1 GNRH1 TSSK6 KLHL10 DAZL FANK1 TSSK4 AR USP9Y PRL RBMY1A1 SRY HSFX2 HSFX1 EPPIN HSFY1 HSFY2 SHBG PRDM9 CFTR CSNK2A2 DDX4 TNP2 USP26
TMPO PYGO2 NKX1-1 PAEP POLG PACRG H1-5 PRM2 CYP21A2 YBX2 GNRHR RXFP2 PRM1 SLC43A2 DNMT3L INHA GGN AKR7A2 DYNC1I2 NR0B1 GSTT4 GSTT1 H2AC14 H2AC7 H2AZ2
H2AB2 H2AB1 MACROH2A2 H2AJ H2AC12 ATAD3A H2AC17 SPAM1 ACP3 H2AC4 H2AC8 H2AC11 PDZK1IP1 ACRV1 AZGP1 MACROH2A1 AMH PSG9 SIX5 CLDN11 GNB1 INSL3 TSKU NOVA2 TFPI2
OCLN TJP1 KLK3 HGS APOD POMC UROS SRD5A2 STAR LDHC AMELY NR5A1 A1BG CLDN3 SIRT3 AMELX TRH
